Organism: Homo sapiens
Source: DisGeNET, all sources
Class: Disease or Syndrome

Score 0.1 to 0.3 (1):
- ELANE (elastase, neutrophil expressed)

Score below 0.1, mostly text-mined (5):
- CD44 (CD44 molecule (IN blood group))
- NHS (NHS actin remodeling regulator)
- NT5E (5'-nucleotidase ecto)
- TP63 (tumor protein p63)
- MSC (musculin)

Disease: Suppurative Periapical Periodontitis
UMLS: C0031024
